GO term: ABC-type sterol transporter activity
Species: Nakaseomyces glabratus CBS 138
Database: Gene Ontology annotations
Description: Enables the transfer of a solute or solutes from one side of a membrane to the other according to the reaction: ATP + H2O + sterol(in) = ADP + phosphate + sterol(out).
Identifier: GO:0034041
Parent terms: is a ATPase-coupled lipid transmembrane transporter activity; is a ABC-type transporter activity
Aspect: molecular function
Evidence codes: IMP mutant phenotype

Genes annotated directly (1):
- AUS1 (ATP-binding cassette sterol transporter AUS1): enables, IMP PMID:23448689
